Organism: Schizosaccharomyces pombe
Source: PomBase single-locus phenotype annotations

Genes whose perturbation gives this phenotype (2):
- gal7 (galactose-1-phosphate uridylyltransferase Gal7): gal7delta (deletion, Particle size and count assay) PMID:19942659
- uge1 (UDP-glucose 4-epimerase Uge1): uge1delta (deletion, Particle size and count assay) PMID:19942659

Phenotype: decreased cellular UDP-galactose level
A cell phenotype observed in the vegetative growth phase of the life cycle in which the amount of UDP-galactose measured in the cell is lower than normal.
Identifier: FYPO:0007291
Synonyms: decreased cellular UDP-galactose level during vegetative growth; idecreased cellular UDP-D-galactose level; reduced cellular UDP-galactose level
Parent terms: is a decreased level of substance in cell during vegetative growth
